Organism: Mus musculus
Source: miEAA, GO Annotations indirect mature

microRNAs (1):
mmu-miR-541-5p

microRNA set: negative regulation of unidimensional cell growth (GO:0051511)
